Disease: chronic venous insufficiency
Species: Homo sapiens
Database: Alliance of Genome Resources disease annotations
Description: A venous insufficiency that is characterized by lower extremity swelling, hyperpigmentation, pruritus and venous ulceration caused by blood pooling in the veins.
Identifier: DOID:0050853
Synonyms: Chronic Venous Disease; Chronic Venous Insufficiencies
Parent terms: is a venous insufficiency
Evidence codes: IEP expression pattern

Associated genes (2):
- CAT (catalase): marker, IEP PMID:23182154
- PECAM1 (platelet and endothelial cell adhesion molecule 1): marker, IEP PMID:22737245
